Organism: Homo sapiens
Source: Human Phenotype Ontology gene annotations

Genes with this phenotype in their diseases (3):
- ABCA3 (ATP binding cassette subfamily A member 3): interstitial lung disease due to ABCA3 deficiency (OMIM:610921, 7/23)
- SFTPA1 (surfactant protein A1): interstitial lung disease 1 (OMIM:619611, 1/2)
- SFTPC (surfactant protein C): surfactant metabolism dysfunction, pulmonary, 2 (OMIM:610913, 8/11)

Phenotype: Nonspecific interstitial pneumonia
Temporally uniform (all lesions are in the same stage of evolution) pattern of diffuse inflammatory interstitial process, mostly symmetric over the entire lung, involving mainly the alveolar septa.
Identifier: HP:0033584
Synonyms: Nonspecific interstitial pneumonitis; NSIP; Temporally uniform pulmonary inflammation
Parent terms: is a Interstitial pneumonitis
